# Oral Keratinocyte Stem cell:Oral Mucosa

Organism: Homo sapiens
Source: Enrichr library CellMarker Augmented 2021
Set type: marker genes of a cell type
Resource: http://biocc.hrbmu.edu.cn/CellMarker/

Genes (101):
RHOD, SERPINB5, MET, ITGA2, CTNND1, EPHA2, GPRC5A, C19orf33, ZBTB45P2, SH3RF2, ITGA3, LAMA5, YES1, CARD10, CNOT12, KRT19, GNG12, PLS1, CLDN4, LRRC1, DSP, MISP, EVPL, RIPK4, S100A16,
LAMC2, ERRFI1, OSMR, TMEM54, SDC1, CDCP1, TANC1, MYO5B, LRP11, SH3D19, ADGRG6, TSPAN1, GJB3, ARHGEF16, FAT1, NHSL3, GRB7, LAMB3, PKP3, TFRC, FLNB, SEMA3F, B3GNT3, ESRP1, IL22RA1,
FGFBP1, DSG2, KRT15, TINAGL1, MST1R, ITGA6, LAMA3, DAG1, FERMT1, KRT80, ADGRF4, EPS8L2, ITGB6, PERP, LRP5, LIMA1, KRT8, EGFR, KIAA1217, TM4SF1, AHNAK2, PTPRF, HR, SACK1B, ITGB4,
MYO1B, BCAR3, YAP1, ALDH1A3, NET1, TNFRSF21, KRT18, COL17A1, MAL2, TWF1, SDC4, KLF5, ADAM9, RHBDF1, S100A2, GPR39, SFN, TRIM29, LAD1, S100A14, CLDN1, PPIC, AMOTL2, FZD6, EHF,
SLC44A3
